Transcription factor: ZNF248 (zinc finger protein 248)
Species: Homo sapiens
Database: ChEA3 tissue library, urinary
Content: genes co-expressed with the factor in samples of this tissue

Co-expressed genes (300):
ZNF84, ZNF33A, ZNF780B, DMTF1, TIA1, ZMYM2, AHSA2P, RSRP1, WDR27, CCDC14, ZNF776, ZNF33B, OGA, MLH3, INTS3, CHD6, KIAA0753, TP53BP1, CEP95, ANKRD10, NAIP, SLC35E2B, ZNF559, PPP1R9A, GTF2I,
TSC1, ZNF160, TTC17, ZDHHC21, ZDHHC17, RBM5, SCAF11, ZNF594, SLF2, ZFP62, NHLRC3, ZNF292, FBXL4, ZNF266, ZFYVE16, ZNF417, ARID2, NKTR, ZNF558, OGT, BPTF, ZNF577, PCMTD2, TTLL3, CCNL2,
GOLGA8A, ZNF83, MON2, TNKS, PTPN13, PCM1, HERC2P9, ZNF736, FAM156A, GOLGA8B, GOLGA6L9, ZKSCAN1, MGA, PIK3C3, ATF7IP, ZNF439, DPY19L3, POGZ, ZNF91, WASH5P, NHLRC2, SPG11, ZBED5, CHD9, AKAP9,
ZNF671, ZNF75D, ZNF334, ZNF135, ZNF254, ZC3H11A, CCT6A3P, WDR19, FAM111A, HP1BP3, ZNF528, CEP162, ATG14, ZNF43, SUGP2, POLI, SYTL2, NF1, ICE2, ZNF704, NPIPA1, ZNF37BP, TOGARAM1, PNISR, FNBP4,
ZNF708, HOXB3, ZNF655, ALMS1, ZNF300, VPS8, ATG2B, ZBTB37, APPBP2, ZNF662, NR2C1, RBM6, LRRC37A2, CASD1, LUC7L, SMAD4, ZNF680, ZFP14, INTS6L, PCNX4, ZNF224, BAZ2B, NPEPPS, TBCK, SMG1,
SMG1P1, SMG1P3, RP11-1023L17.1, USP34, RP11-162G10.1, CEP192, CDRT4, NPIPB5, TIGD1, ZNF132, ZNF211, TMEM198B, RBM39, TBL1XR1, FNTA, ZNF81, CFAP44, RCOR3, ZNF700, ZNF767P, TTC14, ZNF250, NBPF9, CEP290, ZNF605,
PGAP1, EPM2AIP1, MKLN1, ZNF418, ARID1B, RP11-124L9.2, RFX3, ATRX, MARCHF6, PLEKHH1, L3MBTL1, INSYN2A, SUPT20H, ZNF493, ZNF12, ZNF10, VPS13C, OMG, ZNF586, ZFP28, ZNF280D, SPICE1, REV3L, CPLANE1, ZNF559-ZNF177,
MZF1, ZNF181, UGGT2, DOP1A, ZNF441, TENM4, NBAS, LPP, ZBTB1, SENP6, AGO4, MED23, CCNT2, NPIPB4, IPO5P1, RP11-488L18.4, TMEM168, BLTP1, APPL2, STK36, EML4, ALG10B, PRP4K, NAPB, CREBZF,
REV1, RP11-351O1.4, AP000769.1, ABCA5, PHIP, ZNF875, THOC1, ZNF510, ZBTB40, ABI2, TUT4, NSUN6, ZSCAN23, ZNF606, KMT2C, TRIM13, ETNK1, SF3B1, ZNF141, ZNF623, SOS1, PCGF3, PTAR1, MSI2, ZNF562,
RP11-474D14.2, VPS13B, ZNF846, ZNF107, ZNF814, SPIN3, PTPN14, TARBP1, ZNF37A, STAT2, NSUN5P1, GPATCH2L, TET2, HELZ, RUFY2, ZNF808, PPIP5K2, RP11-631M21.7, MBTD1, UBN2, ZNF33BP1, PABPC1L, CMTR2, PCF11, RAB11FIP1P1,
OFD1, PFN1P2, HYDIN2, AHI1, UBR2, SECISBP2, LONP2, ZNF252P, PARP6, C2CD5, UHRF2, ZNF207, ENOSF1, ZNF443, RP11-255H23.2, RP11-124L9.1, ANAPC4, HERC2P2, MRTFB, GABBR1, CTD-2062A1.2, PROX2, LNPEP, NOTCH2NLA, CLK4,
CMYA5, KLC1, BNIP3P26, EXOC4, JMJD7-PLA2G4B, BIRC6, MBD5, PIAS2, SETDB1, TRIP11, TAS2R30, DNAAF9, SMCHD1, DOCK1, ZNF587B, RP11-848G14.5, ANKRD26, GSDMB, SNX13, GOLGA8N, DICER1, SLC68A2P, RP11-632K20.7, FRYL, RP1-315G1.1
